TJP2 (Homo sapiens): relations recorded in MSigDB transcription factor motif sets

TJP2 has its expression controlled by FOXO4; GABPA; GABPB2; MEIS1; TFCP2; TP53; ZEB1.